Organism: Homo sapiens
Source: Harmonizome dataset Reactome Pathways 2024
Set type: pathway
Association: protein-pathway associations from curated pathways
Measurement: association by literature curation

Genes (20):
FIP1L1, STRN, GOLGA4, BIN2, PIK3R2, ETV6, NRAS, HRAS, STAT3, PIK3CB, WDR48, STAT1, KRAS, KANK1, PDGFRA, KDR, GRB2, PIK3R1, PIK3CA, SOS1

Gene list: Signaling by PDGFR in disease
Link: https://reactome.org/PathwayBrowser/#/R-HSA-9671555
